aldehyde dehydrogenase [NAD(P)+] activity
Rattus norvegicus, Gene Ontology annotations

Catalysis of the reaction: an aldehyde + NAD(P)+ + H2O = an acid + NAD(P)H + H+.

Identifier: GO:0004030
Parent terms: is a oxidoreductase activity, acting on the aldehyde or oxo group of donors, NAD or NADP as acceptor
Child terms with annotated genes: aldehyde dehydrogenase (NAD+) activity (30); L-aminoadipate-semialdehyde dehydrogenase [NAD(P)+] activity (1); aldehyde dehydrogenase (NADP+) activity (4)
Aspect: molecular function
Evidence codes: IDA direct assay; IEA electronic annotation; ISO sequence orthology; ISS sequence or structural similarity

Genes annotated directly (4):
- Aldh3b1 (aldehyde dehydrogenase 3 family, member B1): enables, IEA; ISO
- Aldh3a1 (aldehyde dehydrogenase 3 family, member A1): enables, IEA; ISS (occurs in cytosol); ISO
- Aldh1a3 (aldehyde dehydrogenase 1 family, member A3): enables, IDA PMID:11306051; IEA; ISO
- Aldh1l1 (aldehyde dehydrogenase 1 family, member L1): enables, IDA PMID:1848231; IEA

Genes annotated directly: enables, IEA (4):
- Aldh1a7 (aldehyde dehydrogenase family 1, subfamily A7)
- Aldh16a1 (aldehyde dehydrogenase 16 family, member A1)
- Aldh1l2 (aldehyde dehydrogenase 1 family, member L2)
- Aldh9a1 (aldehyde dehydrogenase 9 family, member A1)

Genes annotated directly: enables, ISO (5):
Aldh3b2, Aldh3b2-ps1, Aldh3b2l1, Aldh3b3, Aldh3b3l-ps1

Further genes annotated to more specific terms (18):
- Adh4 (alcohol dehydrogenase 4 (class II), pi polypeptide)
- Adh5 (alcohol dehydrogenase 5 (class III), chi polypeptide)
- Akr1b1 (aldo-keto reductase family 1 member B1)
- Akr1b10 (aldo-keto reductase family 1 member B10)
- Akr1b15 (aldo-keto reductase family 1 member B15)
- Akr1c3 (aldo-keto reductase family 1, member C3)
- Aldh1a1 (aldehyde dehydrogenase 1 family, member A1)
- Aldh1a2 (aldehyde dehydrogenase 1 family, member A2)
- Aldh1b1 (aldehyde dehydrogenase 1 family, member B1)
- Aldh2 (aldehyde dehydrogenase 2 family member)
- Aldh3a2 (aldehyde dehydrogenase 3 family, member A2)
- Aldh4a1 (aldehyde dehydrogenase 4 family, member A1)
- Aldh5a1 (aldehyde dehydrogenase 5 family, member A1)
- Aldh7a1 (aldehyde dehydrogenase 7 family, member A1)
- Aldh8a1 (aldehyde dehydrogenase 8 family, member A1)
- Dhrs4 (dehydrogenase/reductase 4)
- Hsd17b13 (hydroxysteroid (17-beta) dehydrogenase 13)
- Rdh11 (retinol dehydrogenase 11)
